Organism: Caenorhabditis elegans
Source: WormEnrichr library Coexpression Predicted GO Biological Process 2018
Set type: genes predicted for the term from their co-expression with genes already linked to it

Genes (200):
unc-7, flp-1, dop-1, aex-3, flp-21, nca-2, lgc-30, sad-1, flp-7, gpa-3, sbt-1, flp-3, tyra-3, unc-49, acy-2, F21D12.3, cmk-1, trk-1, egl-2, snt-3, gar-1, unc-64, abts-3, tag-180, nhr-6,
egl-10, lite-1, tmc-1, egl-19, dop-2, unc-10, nlp-7, egl-47, saeg-1, flp-18, mgl-2, M03C11.1, nlp-14, unc-47, egl-8, frm-3, avr-14, cho-1, twk-7, unc-103, K09E9.4, pde-4, cpna-5, eat-4, rimb-1,
lgc-55, kin-29, pde-1, qui-1, unc-79, tbc-8, dkf-2, lgc-38, ckr-2, unc-80, unc-25, trp-1, cha-1, rab-37, kin-1, cpna-4, gpcp-1, clip-1, amt-3, cdk-14, camt-1, rbf-1, feh-1, ist-1, snt-4,
mef-2, unc-58, npr-16, tpa-1, sem-4, kcnl-2, ser-4, tax-6, daf-5, klu-1, ptl-1, kin-2, ckk-1, dop-5, gar-2, gpc-1, twk-29, jnk-1, cab-1, mec-1, syd-1, gbb-2, che-12, marc-5, rab-3,
rga-6, twk-43, olrn-1, acy-1, aex-6, unc-77, gpa-14, glr-5, lgc-56, C01C4.3, flp-9, gnrr-4, ubc-17, unc-41, Y42A5A.1, gar-3, scd-2, snt-5, ins-1, aat-5, mgl-3, unc-104, cdka-1, nac-3, unc-13,
ras-1, npr-27, lgc-39, nlp-1, tyra-2, kcc-2, gbb-1, bug-1, dgk-1, unc-2, unc-14, dyc-1, lgc-57, gpa-7, cal-4, trp-2, twnk-1, daf-37, flp-16, glc-3, snt-7, pkc-1, sta-1, gpa-2, tbc-16,
dat-1, cca-1, dop-3, nlg-1, odr-3, hif-1, unc-18, ubc-21, sng-1, F10E7.9, madd-4, unc-17, acr-19, ida-1, snn-1, lgc-46, unc-9, dlk-1, ccb-1, snt-1, unc-36, glc-4, cal-2, tom-1, lin-14,
F54C9.7, sulp-1, klu-2, pdfr-1, ceh-18, pde-3, plc-1, twk-17, sol-1, acc-4, slo-2, snf-11, unc-43, jph-1, mod-1, grk-2, lgc-50, egl-21, egl-36, mec-2, lron-14, ncx-4, pkc-2, npr-3, dyn-1

Gene list: calcium ion regulated exocytosis (GO:0017156)
